breast cancer
Homo sapiens, Enrichr library OMIM Expanded

Set type: genes associated with a disease
Resource: http://www.omim.org/downloads

Genes (105):
- ADCY1 (adenylate cyclase 1)
- ADCY2 (adenylate cyclase 2)
- ADCY5 (adenylate cyclase 5)
- ADORA2A (adenosine A2a receptor)
- ADRB2 (adrenoceptor beta 2)
- AHR (aryl hydrocarbon receptor)
- AIP (AHR interacting HSP90 co-chaperone)
- AKAP13 (A-kinase anchoring protein 13)
- APC (APC regulator of Wnt signaling pathway)
- ARHGEF4 (Rho guanine nucleotide exchange factor 4)
- ARNT (aryl hydrocarbon receptor nuclear translocator)
- ATM (ATM serine/threonine kinase)
- AXIN2 (axin 2)
- BARD1 (BRCA1 associated RING domain 1)
- BCPR
- BRCA2 (BRCA2 DNA repair associated)
- BRCA3
- BRCATA
- BRCD1 (cancer, familial, with in vitro radioresistance)
- BRCD2
- BRIP1 (BRCA1 interacting DNA helicase 1)
- BUB1 (BUB1 mitotic checkpoint serine/threonine kinase)
- CASP8 (caspase 8)
- CAV1 (caveolin 1)
- CAV3 (caveolin 3)
- CCND1 (cyclin D1)
- CDH1 (cadherin 1)
- CDK1 (cyclin dependent kinase 1)
- CDX2 (caudal type homeobox 2)
- CEBPA (CCAAT enhancer binding protein alpha)
- CGA (glycoprotein hormones, alpha polypeptide)
- CHEK2 (checkpoint kinase 2)
- CREB1 (cAMP responsive element binding protein 1)
- CREBBP (CREB binding lysine acetyltransferase)
- CRHR1 (corticotropin releasing hormone receptor 1)
- CSNK2A1 (casein kinase 2 alpha 1)
- CSNK2A2 (casein kinase 2 alpha 2)
- CTBP1 (C-terminal binding protein 1)
- CTNNB1 (catenin beta 1)
- CXCR2 (C-X-C motif chemokine receptor 2)
- DRD1 (dopamine receptor D1)
- DRD2 (dopamine receptor D2)
- EGFR (epidermal growth factor receptor)
- EP300 (EP300 lysine acetyltransferase)
- ESR1 (estrogen receptor 1)
- FOS (Fos proto-oncogene, AP-1 transcription factor subunit)
- FUS (FUS DNA/RNA binding protein)
- GIPC1 (GIPC PDZ domain containing family member 1)
- GNAI2 (G protein subunit alpha i2)
- GNAQ (G protein subunit alpha q)
- GNAS (GNAS complex locus)
- GTF2B (general transcription factor IIB)
- HDAC2 (histone deacetylase 2)
- HMGA2 (high mobility group AT-hook 2)
- HMMR (hyaluronan mediated motility receptor)
- HNF1A (HNF1 homeobox A)
- HNF1B (HNF1 homeobox B)
- HNF4A (hepatocyte nuclear factor 4 alpha)
- HSP90AA1 (heat shock protein 90 alpha family class A member 1)
- IGF1R (insulin like growth factor 1 receptor)
- IQGAP1 (IQ motif containing GTPase activating protein 1)
- JAK1 (Janus kinase 1)
- JAK2 (Janus kinase 2)
- KPNA2 (karyopherin subunit alpha 2)
- KRAS (KRas proto-oncogene, GTPase)
- LHB (luteinizing hormone subunit beta)
- LHCGR (luteinizing hormone/choriogonadotropin receptor)
- MEN1 (menin 1)
- NCOR2 (nuclear receptor corepressor 2)
- NFKB1 (nuclear factor kappa B subunit 1)
- NHERF1 (NHERF family PDZ scaffold protein 1)
- NQO1 (NAD(P)H quinone dehydrogenase 1)
- NR2F1 (nuclear receptor subfamily 2 group F member 1)
- OPRD1 (opioid receptor delta 1)
- PALB2 (partner and localizer of BRCA2)
- PHB1 (prohibitin 1)
- PIK3CA (phosphatidylinositol-4,5-bisphosphate 3-kinase catalytic subunit alpha)
- PIK3R1 (phosphoinositide-3-kinase regulatory subunit 1)
- PLAG1 (PLAG1 zinc finger)
- POU2F1 (POU class 2 homeobox 1)
- PPARA (peroxisome proliferator activated receptor alpha)
- PPM1D (protein phosphatase, Mg2+/Mn2+ dependent 1D)
- PPP2CA (protein phosphatase 2 catalytic subunit alpha)
- PRKACA (protein kinase cAMP-activated catalytic subunit alpha)
- PTGIR (prostaglandin I2 receptor)
- PTK2 (protein tyrosine kinase 2)
- PTPN13 (protein tyrosine phosphatase non-receptor type 13)
- PTPRK (protein tyrosine phosphatase receptor type K)
- PTPRU (protein tyrosine phosphatase receptor type U)
- RAD51 (RAD51 recombinase)
- RAD54L (RAD54 like)
- RB1CC1 (RB1 inducible coiled-coil 1)
- RELA (RELA proto-oncogene, NF-kB subunit)
- RGS18 (regulator of G protein signaling 18)
- SLC67A1 (solute carrier family 67 member 1)
- SMAD1 (SMAD family member 1)
- STAT3 (signal transducer and activator of transcription 3)
- TFAP2A (transcription factor AP-2 alpha)
- THRA (thyroid hormone receptor alpha)
- TP53 (tumor protein p53)
- TSG101 (tumor susceptibility 101)
- TSHB (thyroid stimulating hormone subunit beta)
- TSHR (thyroid stimulating hormone receptor)
- VIPR1 (vasoactive intestinal peptide receptor 1)
- XRCC3 (X-ray repair cross complementing 3)
